C1orf162
Homo sapiens, miEAA, NPInter mature

microRNAs (11):
- hsa-miR-1322
- hsa-miR-380-3p
- hsa-miR-150-3p
- hsa-miR-1262
- hsa-miR-563
- hsa-miR-579-3p
- hsa-miR-3202
- hsa-miR-149-3p
- hsa-miR-433-3p
- hsa-miR-382-3p
- hsa-miR-603
